Organism: Homo sapiens
Source: Enrichr library Rare Diseases GeneRIF ARCHS4 Predictions
Set type: genes associated with a disease
Resource: https://www.ncbi.nlm.nih.gov/gene/about-generif

Genes (200):
PTPRJ, CTSS, TMEM140, CPPED1, MTPN, NPL, P2RX1, SERPINF2, GRAP2, UNC13D, WHAMMP2, MFAP3L, PCGF5, TLR4, ASGR2, TREML3P, ITGB3, TRBV7-5, STAT6, PROC, ITM2B, FCER1G, TMEM91, SKAP2, MAX,
MARCHF2, CD302, SCGB1C2, ACRBP, PSTPIP2, SMIM3, TLR8, PACSIN2, CHST15, ITIH3, NAT8B, GNG11, ADGRE1, STOM, NCF2, DDX11L2, IL17RA, NCBP2L, E2F6P4, NT5C3A, STK40, SNTB1, RP11-1180F24.1, XK, PF4V1,
PLCB2, NCOA4, MOB3C, PKHD1L1, RP11-142C4.5, MAP3K7CL, ARRB1, RSU1, BMP6, IKBKG, RASA3, MFSD1, LGALS12, PAH, ZNF185, CD226, TRIM40, CMTM5, IGF2R, TUBB1, PPBPP2, AQP10, ELOVL7, SLFN14, CTSA,
CYP4F3, SMIM5, PPP1R18, SERPIND1, PPBP, RAB32, CABP5, PTCRA, PROS1, ENKUR, PECAM1, FERMT3, SELP, HLA-E, PF4, FAXDC2, KIF28P, PTPN18, RGS10, TMEM127, WIPF1, HGD, MPIG6B, RP11-578F21.9, MIR1199,
TREML1, SLC40A1, SNAP23, LYN, STXBP2, TMEM40, DDX11L10, LEPROT, ILK, MINDY1, DAPP1, MBNL1, FRMD3, ARHGAP18, TLN1, GPX1, TPP1, PLEK, H2AC6, CLEC12A, LRRC32, UBXN11, CXCR2P1, LIMS1, CTDSP1,
DAB2, TGFB1, DDX11L1, TNFSF4, FO538757.2, XXBAC-BPG32J3.20, LY6G6F, IL13RA1, SH3BGRL2, CETP, TBXAS1, GGTA1P, ANO6, RAB31, C2, GP6, RAB37, DDX11L9, RUFY1, STX11, GP1BA, HCK, RGS18, ARHGAP6, CAVIN2,
SPX, ITGA2B, ESAM, ALOX12, BEND2, APOC4-APOC2, AKAP19, SCGB1C1, P2RY12, TAGLN2, PLEKHO2, PADI4, ARAP1, CLEC1B, SMOX, GPSM3, TSPAN33, PRKCD, DDX11L16, CTD-3214H19.16, VSIR, GFI1B, TGOLN2, PTP4A2P2, MPP1,
HACD4, MMD, DOK2, VASP, GP9, FLI1, PTGS1, APOH, CPNE5, C11orf21, TMBIM1, SERPINA1, GNAI2, CFAP161, FURIN, GLYATL1P1, GSTA6P, AMBP, ARPC1B, TLR5, TGFBR2, TUBA8, MAP3K3, ABLIM3, RAB27B

Set: Glanzmann thrombasthenia
